Organism: Sus scrofa
Source: Gene Ontology annotations
Aspect: biological process
Evidence codes: IEA electronic annotation

Genes annotated directly: involved in, IEA (4):
PLEKHA8, MTTP, GLTP, GLTPD2

GO term: ceramide 1-phosphate transport
The directed movement of a ceramide 1-phosphate into, out of or within a cell, or between cells, by means of some agent such as a transporter or pore.
Identifier: GO:1902389
Parent terms: is a phospholipid transport; is a ceramide transport
